# CRTAP

Organism: Homo sapiens
Source: Harmonizome dataset Pathway Commons Protein-Protein Interactions
Set type: interacting protein
Association: protein-protein associations from low-throughput or high-throughput protein-protein interaction data
Measurement: association by data aggregation

cartilage associated protein. The protein encoded by this gene is similar to the chicken and mouse CRTAP genes. The encoded protein is a scaffolding protein that may influence the activity of at least one member of the cytohesin/ARNO family in response to specific cellular stimuli. Defects in this gene are associated with osteogenesis imperfecta, a connective tissue disorder characterized by bone fragility and low bone mass. [provided by RefSeq, Jul 2008] (NCBI Entrez Gene Database, 10491)

Genes (239):
EMC1, SNRPA1, SF3A3, NCSTN, SNRPB2, SHQ1, POLR2G, ADNP, SF3B1, L1CAM, ITGAV, PLOD3, FBXO6, SF3B4, CD109, COL17A1, ASAH1, COL19A1, YLPM1, ACTR2, NOP10, COL11A2, SSR1, ADGRE5, KDM4A,
ATP1B3, CUL4B, POLR2I, POFUT4, COL28A1, COL22A1, SF3B2, TFRC, HYOU1, CLU, TARBP1, SNRPD1, TPBG, COL4A4, COL18A1, COL16A1, DHX15, CD276, GLMP, NELFE, GPATCH11, COL13A1, WDR70, SF3B5, GPN3,
PPP1R9A, COL4A3, EIF3H, VPS37C, SNRPF, BTD, CSNK2A2, DDX46, COL2A1, SURF2, CLPTM1, P3H1, IGF2R, COL9A2, SGSH, ATP6AP1, COL4A2, USP12, BOP1, CCDC97, TUBB4A, UBC, ECE1, SNRPD3, NAF1,
ITGA3, COL6A3, SH3GL1, LAMP1, PSAP, COL5A2, SKIC8, NPC1, FKBP10, COL26A1, CD44, EIF3A, GBA1, ITGB1, M6PR, NCEH1, P4HB, COL5A3, SLC3A2, CHERP, AHCYL1, SCARB2, SETD3, PPIB, GNS,
PHLPP1, SF3A2, COL5A1, C11orf58, COL1A1, PHF5A, UBR5, DNASE2, FOLR1, SNRPD2, LAMC1, ACP2, SUPT6H, COL3A1, DDX42, RBM39, ERO1A, PLOD2, PSME3, SP100, APMAP, SUN2, PLOD1, COL23A1, COL4A5,
SF3A1, CD36, NOMO1, COLGALT1, PLXNB2, SNRPE, STK11, COL4A6, U2SURP, AHCYL2, TP53, TREML2, COL9A3, GPN1, PPP1R9B, PIGR, LAMP2, VHL, LNPEP, COL8A1, COL21A1, AP3M1, COL14A1, PLA2G15, COL15A1,
DKC1, TSPEAR, SET, IWS1, SIAE, COL1A2, USP1, GAA, SH3GLB2, COL9A1, WDR48, STT3B, STOM, ZBTB33, ARHGEF10, CTNND1, SCARB1, PPT1, BSG, SEL1L, SNRPB, TCOF1, BCR, COL12A1, COL7A1,
TUBB, COL25A1, TRMT11, COL27A1, STT3A, PHLPP2, LAMA5, TMX3, COL10A1, PCYOX1, DMWD, ZNF639, CSNK2A1, MARCKS, ARMC9, CSNK2B, ITGA5, RAD51AP1, COL11A1, GUSB, SF3B3, HEXA, FKBP9, MYCBP2, DPP7,
EYS, DSG1, PABIR2, COL6A1, HTATSF1, PIGS, COL24A1, CTSD, P4HA1, RBM17, CLN5, PIGT, COL6A2, SNRPN, BTN2A1, TPP1, TTC33, COL4A1, SUMF1, WRN, HSPA13, P4HTM, NUP210, A2M, LGALS3BP,
PODXL2, DNAJC8, TOM1L1, SERPINA1, SERPINH1, NHP2, ZBTB2, COL8A2, SNRPG, WDR20, FBN1, TXNDC15, COL20A1, MAN2B1

Link: http://www.ncbi.nlm.nih.gov/gene/10491
